Organism: Homo sapiens
Source: Harmonizome dataset CTD Gene-Chemical Interactions
Set type: chemical
Association: gene-chemical associations by manual literature curation
Measurement: association by literature curation

Genes (10):
- CASP8 (caspase 8)
- PARP1 (poly(ADP-ribose) polymerase 1)
- APAF1 (apoptotic peptidase activating factor 1)
- CASP3 (caspase 3)
- BAX (BCL2 associated X, apoptosis regulator)
- AKT1 (AKT serine/threonine kinase 1)
- BCL2 (BCL2 apoptosis regulator)
- CASP9 (caspase 9)
- FASLG (Fas ligand)
- TP53 (tumor protein p53)

Set: BDMC-A
Link: http://ctdbase.org/detail.go?type=chem&acc=C580697
